Gene set: MP_INCREASED_CRANIUM_HEIGHT
Species: Mus musculus
Database: MSigDB 2026.2.Mm, Mammalian Phenotype Ontology
Description: increase in the rostral-caudal distance between the cranial base and the upper domelike portion of the skull
Exact source: MP:0011861

Members (6):
B3glct, Chd7, Fgfr2, Kptn, Kras, Spry2
